GO term: regulation of vein smooth muscle contraction
Species: Mus musculus
Database: Gene Ontology annotations
Description: Any process that modulates the frequency, rate or extent of vein smooth muscle contraction.
Identifier: GO:0062086
Parent terms: is a regulation of vascular associated smooth muscle contraction
Regulates: regulates vein smooth muscle contraction
Aspect: biological process
Evidence codes: ISO sequence orthology

Genes annotated directly (1):
- Htr7 (5-hydroxytryptamine (serotonin) receptor 7): involved in, ISO
